# RBL2 mouse

Organism: Mus musculus
Source: Enrichr library TRRUST Transcription Factors 2019
Set type: curated targets of a transcription factor
Resource: https://www.grnpedia.org/trrust/

Genes (10):
- Rad51 (RAD51 recombinase)
- Cdc25a (cell division cycle 25A)
- Pcna (proliferating cell nuclear antigen)
- Alb (albumin)
- Brca1 (breast cancer 1, early onset)
- Ccna2 (cyclin A2)
- Sox2 (SRY (sex determining region Y)-box 2)
- Stmn1 (stathmin 1)
- Birc5 (baculoviral IAP repeat-containing 5)
- Cdk2 (cyclin dependent kinase 2)
